Organism: Homo sapiens
Source: Harmonizome dataset GWASdb SNP-Disease Associations
Set type: disease
Association: gene-disease associations by manual GWAS curation
Measurement: genetic association by data aggregation from genome-wide association and other genetic association studies

Genes (1097):
ACKR1, GGT1, ITPA, HLA-DPA1, HLA-DPB1, ARHGEF3, LACC1, HCP5, SH2B3, HBB, TSBP1, HLA-DQB2, MICB, TNXB, LUC7L, HLA-C, SLC22A12, CCDC122, BTNL2, NRXN2, RCL1, IFNL3, PRRC2A, NOTCH4, CCND3,
SNORD48, C2, PSORS1C1, TMPRSS6, PSMD13, MICA, TCF19, DDRGK1, HLA-B, JMJD1C, TNF, PNPLA3, GP1BA, NELFE, TAP2, SLC2A9, PARD3B, CCHCR1, ZFPM2, SKIC2, HLA-DQB1, RBFOX1, THPO, TNFSF15, LST1,
G6PD, UBE2L3, HCG9, MUC22, GPSM3, GCKR, ABO, TLR1, KIF1B, DNAAF10, TAOK1, ALDH2, CDH13, CARMIL1, SLC14A2, BRAP, TRIM31, LY6G5B, RIPK2, OR51F1, BAG6, MECOM, DAB1, FILIP1, PSORS1C3,
DDR1, HFE, GPANK1, FAM114A1, SOX5, CSMD1, LY6G6F, TLR10, ATF6B, HLA-DRA, SLC24A3, ATP2B4, RNF39, HLA-DOB, THADA, LIPC, LY6G6C, AGPAT1, AIF1, C6orf47, SLFN14, ABHD16A, PSMD3, TMCC2, ASTN2,
CDSN, ERBB4, TRIM15, PTPRD, OR51B5, CDKN2A, LOC643542, EHD3, ABCG2, DEPDC5, C6orf15, RNF5, GRIN2A, SFTA2, POLR1H, BCAS3, HCG18, GRIN2B, GTF2H4, DYNC1I1, ALPL, TLR6, EHMT2, AHI1-DT, CDK6,
KCND3, CNTN5, OR12D3, DSCAM, DNM3, BAK1, ATP6V1G2-DDX39B, CNTRL, IL2RB, MARCHF8, LTBP1, ZNF827, DYNC2H1, PRR16, ABCC4, CACNA2D3, LRP2, DMD, CYP2C8, SLC44A4, GPLD1, SLC8A1, RFT1, LOC100129636, GABRG3,
SGK1, CABLES1, DYRK1A, CBL, VARS2, HLA-DOA, ITPK1, MKX, IRF1, CFAP251, C1orf174, DLGAP1, PSORS1C2, MALRD1, PRKAG2, NBEA, KCNB1, MUCL3, RAD51B, BRD3, BAZ2A, EXOC3L4, DUSP14, FHIT, VWA8,
FEN1, PLCE1, TPM4, TNFRSF13B, PLCB4, MNAT1, THRB, RPS6KA2, ZNF804A, UNC13C, COL4A1, PLEC, PRKN, AHCYL2, HCG27, MAMLD1, TIMELESS, TIMM23, CNTNAP2, CNNM1, HLA-DQA2, IL23R, UPP2, CXCR6, ARHGAP15,
MEF2C, MERTK, LIMCH1, GABRB1, AKNAD1, MAGI1, DDX39B, SLC1A3, RYR2, NPAS3, ASIC2, GRIP1, HLA-DPB2, SLIT3, OPCML, DOCK7, CHST11, FBLN1, FKBPL, STON2, LTB, ENTREP2, SDK1, SEMA5A, GLIS3,
HBA1, ELMO1, DENND4A, TMEM79, COL4A4, ARHGAP26, MACROD2, ESRRG, PLCG2, SGMS1, RAB14, PDIA5, LRRTM4, SEZ6L, DCLK1, LRP1B, FUT9, MAD1L1, GALNTL6, TRIM58, RELN, OCA2, MAN2B2, MTHFD2L, SAMM50,
SCHIP1, RNF7, PHEX, MEX3C, SCD5, ZHX2, MFN2, MIR3135B, ARHGAP10, BCO2, RAI14, DEPTOR, STK26, LYN, WDR72, POLR1HASP, TRIM26, MUC21, AGBL3, IRAK4, FCGR2A, PDE4D, HSD17B8, FGF6, ITGA1,
SPIRE1, XPO7, SLC15A1, TERT, RYR3, RPS11, PRKCQ, ARVCF, PRKCE, TYMP, LINC00486, CCDC162P, COPZ1, NTM, CFAP61, COL28A1, GFRA3, ITPR3, RAB6B, CAMKMT, CLIC5, LPP, ANKS1B, CACNB2, GLT8D2,
KIF6, NDUFB6, TENM1, DNAH3, PTCHD1, DIP2C, GNL1, RING1, TFR2, CETP, FRMD7, KIDINS220, DAGLA, SLC6A20, GREM2, ATP8A1, C2CD2, XKR4, GRM5, COL1A2, UBE2D2, DCHS2, BLK, BAZ1B, GOLGA3,
FKBP6, SLC19A4P, GPC6, MMP26, SLC4A5, STIMATE-MUSTN1, DAPK1, TENM2, RUNX1, ITGA4, ERG, LOC284294, DGKI, YDJC, NALCN, POMGNT2, BICRA, RASAL2, GALP, ABHD17C, GRM8, SLC26A7, GPSM2, EFCAB14, EPHA5,
NEIL2, NCAPH2, MCM8, CYP7B1, IL5RA, TRIM10, STXBP5, LOC728989, SCTR, POU5F1, EPO, MMP25, MATN4, ADAM18, ABCB9, NEDD9, WDR27, MAST4, SLC22A3, DCUN1D5, UBE4A, ACOT9, ABCF1, ALS2CL, HLA-DMA,
DYSF, AOAH, NAA60, PITPNM2, FGGY, CLCC1, NSL1, SEPHS1, SNX29, PPP1R18, MCCD1, ZNF732, EVI5L, LOC100506371, RXRG, PSD3, SPSB1, ZNF229, EFHC2, CACNA1E, CALCR, ARHGEF28, EXOC1, DHDDS, GPC5,
TGFA, CMTM8, LTA, ATP2C2, SH3GL2, TMEM108, MYO1D, EGFLAM, SLC51A, STARD3NL, PLCL1, ZFP90, NAV2, DDC, BRD2, CHN1, NR1I2, SGCZ, CLPB, FAM174B, AK9, SLCO5A1, RPS6KA4, TGFBRAP1, HMGXB3,
ZDHHC19, DNASE2B, HLA-DRB1, OR51E2, PBX2, AHRR, BCAT1, HSF2, CDC42BPG, ZFAND4, PC, CWH43, BCR, VRK1, RAB10, DPP10, KLF5, CLASP2, HLA-DQA1, PAG1, MYO15A, TATDN3, LOC100133207, SMAD6, GALNT14,
SPON1, DPYD, FAM234A, ABTB2, MAST2, GAS7, MRPS23, EYS, TRAPPC9, APP, PPP1R11, KLHL32, PTPRJ, DIS3L2, CPS1, NLN, TLL1, GNG2, PTGER3, HS3ST3A1, PLXNA4, CHD4, MTHFD1L, DLC1, FAM227B,
CD226, DROSHA, FLOT1, PRKAR1B, LOC728730, S1PR1, COL9A3, HMCN2, TUBB, CPEB4, DCC, TLR8, GFOD1, ANGPT1, PLEKHA6, TRDN, TNR, ACBD6, PRKG1, PPP1R12B, DNAH11, CDK4, RORA, STRN, ZMYM6,
NTNG1, TANC1, PLA2G2C, LINC01194, FAM53B, MYOF, ARHGAP6, CDC20, MPL, OR2L13, ST6GALNAC3, ADAMTS9-AS2, PCOLCE2, EIF2AK1, PIGN, FOXP2, CCDC102B, BCL2L11, TCF7L2, FRMD5, GALNT15, SUPT3H, CDC42BPA, IKZF2, CACNA1C,
TC2N, MAP2, MDGA2, ARFGEF1, SHLD1, GALNT1, AIG1, SPMIP2, EGFR, PROM1, ATG2B, WSB1, EIF3J, CCRL2, NUP205, VSIG10, GRHL2, SLC22A1, PYGL, FAM184A, SLC35A1, ABCA1, XYLT1, NCKAP5, UBXN11,
CSRP2, ZDHHC17, FOXK1, ANO2, CIAPIN1, DOCK5, MYOM3, SAMD4A, SDK2, BMPER, UBASH3B, NCOR2, GRK6, GRID2, SUGCT, COP1, PCNX2, THBS4, FMN1, ACTG1, MIA2, FER1L6, HIRA, MAML2, KCNAB1,
SPP2, XPO5, CAPN10, LGALS13, NRXN1, PLS1, LYPD4, ANKFN1, TPK1, GALNT11, NRXN3, CHD9, PCDH9, ADAMTSL3, IL1RAPL2, PXDNL, ZNF385D, BMPR1B, AKAP1, UNC5C, CHMP4C, SORCS2, WWOX, PLAC1, RBL2,
PXYLP1, LOC100129620, MS4A14, BUD23, KRT7, SGIP1, FAM107A, IPO7, COL12A1, AKR1C3, KCNC1, CDH23, ERICH6B, TNN, CDCA8, SP140L, ARAP2, NACC2, SLC19A3, PLCL2, LRRC7, MEIS1, ZNF514, PCM1, ZNF2,
MTMR10, FRMPD4, ENPP1, UBA6, PROX1-AS1, C2orf42, MYO10, KLF12, GCDH, USP45, LRRC4B, GRAP2, HUNK, PARD3, AP1B1, HNMT, PAX2, PAK5, CLTCL1, ATXN7L1, MLLT3, ETV6, SLX9, RASGRF2, ZNF639,
SLC7A11, PRSS55, APOC1, LEKR1, LHPP, ALPK3, FGF12, LPA, NRG3, KCNJ3, AOX2P, DEUP1, SDHAF3, TSSK3, IRF2, CADM1, RHOT1, CCDC6, TSPAN5, RBBP8NL, POLR2C, TP53TG1, JAKMIP1, KDM4C, ABL1,
DBN1, TTC13, NAALADL2, CPA6, TSHZ2, LOC100128993, STAC, CYFIP1, SYNDIG1, BRCC3, SNX31, BDNF, PKNOX2, TOP6BL, REPS2, NKAIN2, ZNF385B, KCNQ1, VSTM2A, KLHL1, LRRC4C, IPO8, SOX6, GPM6A, PTPRT,
ATP2B3, ZFHX4, TMEM51, NR3C2, AAA1, PDE8A, RASA1, MEMO1, HNRNPUL1, LINC00540, FRMD4A, ARMC8, RALGAPB, SRC, ZNF318, ADCK1, C17orf78, CAPN9, ACVR1, AP2A1, HAO2, TRPV4, EHD4, MYT1, COL19A1,
MBNL2, RAB7A, FOCAD, SKIL, NOD2, MRAS, MOG, KCNIP3, PGLYRP4, LOC100505938, RNF130, TMEM121B, CSNK1G1, POU6F2, LINC00299, DYNC1H1, RGR, TRIM40, NELL1, PTPRK, COL24A1, CD109, OR13D1, PCLO, IGSF21,
TRIM55, SRD5A3, EIF3E, C6orf89, ASS1, TFEC, COL13A1, NGEF, LDB2, PRRX1, NTRK2, ELP2, MROH9, ADARB1, CREB5, PSTPIP2, CLEC3B, MIR100HG, TGIF1, TRAPPC6B, PDE1C, NGFR, INO80C, SLMAP, TIMM44,
GIGYF1, PRELID3B, RERG, TMLHE, PITPNC1, FAM168A, SLC6A1, ANO3, CPPED1, BARX2, SP140, DERL1, TBC1D16, SUSD6, MSI2, TBC1D22A, COL14A1, RSPH9, NUP155, RALYL, MACROD1, KIAA1217, GBA3, DOP1A, MLPH,
KIF13B, ZFP64, GNPTAB, COBL, CRHR2, CROT, GNG12, FBXO11, TRAPPC12, EFCAB8, TRAF1, SCN4B, GEMIN7, ASB9, LOC648987, BAZ2B, GRAMD2B, ANKFY1, GALNTL5, NRTN, FCHSD1, KSR2, MACF1, FCRL3, KMT5C,
FREM1, MAK, SLC39A11, ATP11B, ALK, ZNF329, DENND6A, OLFML2B, FGD6, GRIA1, ARNT2, ZNF143, STK24, LSAMP, PCDH15, SORCS1, SERPINB11, HS3ST4, GARIN1B, LOC339862, UMODL1, OSBPL6, IL7, ST3GAL2, ABCC11,
CADM2, MRRF, ITSN1, CD36, HIVEP3, ZNF697, TUSC3, FAM135B, RPF2, WWC2, PLB1, FRAS1, NBN, NOS1AP, SDCCAG8, CFI, LOC400927, GUSBP1, EYA2, ABCA17P, LOC284395, TASP1, SEMA6A, MYPN, LINC01587,
SLC35D4, P3H3, TSG101, SIPA1L1, CLSTN2, LOC100506354, ARSB, CACNA1I, MED24, RIN3, CMPK2, TXK, NAP1L4, PIK3C2B, WHRN, CDKL3, NEDD4, SORBS1, ATP6V1E1, TMEM132D, LOC728755, LUZP2, SBF2, UBE2W, ASPA,
IQCJ, LAMA2, ELOVL6, MTCL1, ATP6V0A4, GALNT13, PATE1, ANK1, DNAH8, CNTN4, PIEZO1, MAP3K4, LCP1, TNS1, NALF1, GRM7, TCF7L1, ITIH3, TYR, BMAL1, RAVER2, TEKT5, PEPD, IGSF10, PPP2R2C,
LRRK2, LGMN, PLAG1, RPH3A, CCDC174, TMEM165, NKAIN3, SCUBE1, ITGB2, SAMD3, FAM111B, KIF16B, PDZRN3, MICOS10-NBL1, DCAF4, FAM163A, NUP160, SPTBN1, LRP5L, KMO, SCN3A, CSPP1, LINC01621, PADI3, CFAP299,
SLIT1, CD38, CTIF, SGCD, ERC2, PELP1, SNAP25, ATXN1, IRAK3, NXPH1, OSBPL1A, ABCC5, FRMD6, LINC00578, AMPH, SNCA, SLC9A9, SEMA3E, TOX, SRGAP1, CLOCK, TRMT9B, GNG4, SPOCK2, FYCO1,
PLXNC1, CCDC148, ZAN, CFAP20DC, TRPV1, LHFPL6, FAT1, DIS3L, ARK2N, RBM47, ARHGAP18, KIRREL3, ATP10B, ZSWIM5, LVRN, CYRIB, PDCL2, SPPL2A, PRCC, CHD2, SMYD3, LRRC2, CNOT4, APAF1, IKBIP,
FBP2, PDE5A, PHACTR3, ANTXRL, ABCA8, CEP55, SIPA1L2, ZFYVE1, SLC2A5, ITPR1, PDSS2, TCF3, RSPO4, GM2A, SLC25A21, CPM, CACHD1, KCTD18, CALN1, SCNN1B, ACOT12, CCSER1, ALDH18A1, GOLGA6L2, CPNE4,
MDFIC, PTEN, GALNT8, RANBP3L, NUMB, KCNA6, HAUS1, SLC6A17, EMCN, LMOD3, ERP44, CDIN1, GRIA4, TBC1D32, RBFOX3, MYB, PRUNE2, TRIM39, SLC17A3, MRGPRE, GABBR2, B3GNT3, WASF3, ALX4, FSTL5,
COL22A1, TRPC1, SOBP, AKAP6, HS2ST1, SPNS2, LDLRAD4, GNAL, NXN, CDKAL1, TFRC, PDE3A, NFIB, SSBP3, ATP5F1A, ZDHHC21, CASQ2, SPTA1, TAFA1, STK38, CUBN, GRIK1, DGKB, KCTD1, FHOD3,
GFRA1, CELF2, ETV1, TREM1, TEK, VRK3, ARHGEF37, ERGIC2, TRIM9, FMN2, IRAG2, ATF3, EVC2, PPP1CB, PPT1, HTRA1, UTRN, LOC729911, NR2C2, USP36, PEX10, CDH12

Gene list: disease by infectious agent
A disease that is the consequence of the presence of pathogenic microbial agents, including pathogenic viruses, pathogenic bacteria, fungi, protozoa, multicellular parasites, and aberrant proteins known as prions. (Human Disease Ontology, DOID_0050117)
Link: http://jjwanglab.org/gwasdb/gwasdb2/gwasdb2/go_trait/DOID:0050117
